# lipophosphoglycan

Organism: Homo sapiens
Source: Harmonizome dataset GeneRIF Biological Term Annotations
Set type: biological term
Association: gene-biological term associations from literature-supported statements describing functions of genes
Measurement: association by literature curation

A glycoconjugate expressed by Leishmania promastigotes, the stage of the parasite characteristic for the sandfly vector. Lipophosphoglycan consists of lysoalkyl-sn-glycerophosphoinositol linked to a phosphosaccharide core conserved in all species, which is connected to PO4-6Galbeta1,4Manalpha1 repeats with species-specific substitutions at the Gal residue; the repeats are capped by conserved and species-specific oligosaccharides. (Chemical Entities of Biological Interest Ontology, CHEBI_59681)

Genes (2):
- CRP (C-reactive protein)
- TLR2 (toll like receptor 2)
